Organism: Homo sapiens
Source: HGNC gene groups

Members (5):
MIOS SEC13 SEH1L WDR24 WDR59

Gene group: GATOR2 subcomplex
References: PMID:23723238.
Identifier: HGNC group 1395
Parent terms: subgroup of GATOR complex
